Relations of Homo sapiens PPP1R35 in curated interaction databases, through Pathway Commons

PPP1R35 interacts with DCP1A (IntAct/BioGRID) [PMID 26496610]; DCP2 (IntAct/BioGRID) [PMID 26496610]; DDX39A (BioGRID) [PMID 32393512]; EDC3 (IntAct/BioGRID) [PMID 26496610]; EDC4 (IntAct/BioGRID) [PMID 26496610]; PPP1CA (IntAct/BioGRID) [PMID 19389623]; PPP1CC (IntAct/BioGRID) [PMID 21382349]; PRPF40A (IntAct/BioGRID) [PMID 26496610]; XPO1 (BioGRID) [PMID 26673895]; ZMYND11 (IntAct) [PMID 35044719]; ZRANB1 (BioGRID) [PMID 35944360].